Organism: Nakaseomyces glabratus CBS 138
Source: Gene Ontology annotations
Aspect: biological process
Evidence codes: IEA electronic annotation

Genes annotated directly: acts upstream of or within, IEA (4):
CAGL0D01716g, CAGL0G08470g, CAGL0J03586g, CAGL0L03454g

Further genes annotated to more specific terms (2):
CAGL0F02959g, CAGL0M02035g

GO term: DNA damage tolerance
A process that promotes the bypass of single-stranded DNA lesions encountered by DNA polymerases during DNA replication, thereby preventing replication fork stalling and allowing completion of DNA replication without removing the damage.
Identifier: GO:0006301
Synonyms: postreplication DNA repair; postreplication repair
Parent terms: is a DNA metabolic process; is a DNA damage response; part of DNA replication
Child terms with annotated genes: translesion synthesis (3)
